Organism: Homo sapiens
Source: Enrichr library COMPARTMENTS Curated 2025
Set type: proteins located in a subcellular compartment
Resource: https://compartments.jensenlab.org/Search

Genes (9):
- CLSTN1 (calsyntenin 1)
- PIK3CA (phosphatidylinositol-4,5-bisphosphate 3-kinase catalytic subunit alpha)
- PIK3CB (phosphatidylinositol-4,5-bisphosphate 3-kinase catalytic subunit beta)
- PIK3CG (phosphatidylinositol-4,5-bisphosphate 3-kinase catalytic subunit gamma)
- PIK3R1 (phosphoinositide-3-kinase regulatory subunit 1)
- PIK3R2 (phosphoinositide-3-kinase regulatory subunit 2)
- PIK3R3 (phosphoinositide-3-kinase regulatory subunit 3)
- PIK3R5 (phosphoinositide-3-kinase regulatory subunit 5)
- PIK3R6 (phosphoinositide-3-kinase regulatory subunit 6)

Gene set: PHOSPHATIDYLINOSITOL 3-KINASE COMPLEX, CLASS I
